GO term: endocardial cushion fusion
Species: Sus scrofa
Database: Gene Ontology annotations
Description: The cell-cell adhesion process of mesenchymal cardiac cushion cells that contributes to the process of cushion shaping.
Identifier: GO:0003274
Parent terms: is a cell adhesion involved in heart morphogenesis; is a cell-cell adhesion; part of endocardial cushion morphogenesis
Aspect: biological process
Evidence codes: IEA electronic annotation

Genes annotated directly (1):
- GATA5 (GATA binding protein 5): involved in, IEA
